Organism: Homo sapiens
Source: DisGeNET, curated associations
Class: Disease or Syndrome

Associated genes (17):
- RET (ret proto-oncogene): score 0.42; CTD; 2 papers
- NRG1 (neuregulin 1): score 0.40; CTD; 1 papers
- BMI1 (BMI1 proto-oncogene, polycomb ring finger): score 0.30; CTD; 1 papers
- ECE1 (endothelin converting enzyme 1): score 0.30; CTD; 1 papers
- EDN3 (endothelin 3): score 0.30; CTD; 4 papers
- EDNRB (endothelin receptor type B): score 0.30; CTD; 1 papers
- GDNF (glial cell derived neurotrophic factor): score 0.30; CTD; 2 papers
- CAVIN2 (caveolae associated protein 2): score 0.30; CTD; 1 papers
- SEMA3C (semaphorin 3C): score 0.30; ORPHANET; 1 papers
- UTP25 (UTP25 small subunit processome component): score 0.30; CTD; 1 papers
- AFAP1-AS1 (AFAP1 antisense RNA 1): score 0.30; CTD; 1 papers
- SEMA3D (semaphorin 3D): score 0.30; ORPHANET; 1 papers
- MIR128-1 (microRNA 128-1): score 0.30; CTD; 1 papers
- MIR195 (microRNA 195): score 0.30; CTD; 1 papers
- MIR206 (microRNA 206): score 0.30; CTD; 1 papers
- MIR218-1 (microRNA 218-1): score 0.30; CTD; 1 papers
- LCT-AS1 (LCT antisense RNA 1): score 0.30; CTD; 1 papers

Disease: Congenital Intestinal Aganglionosis
UMLS: C3661523
